# rhombomere 3 formation

Organism: Rattus norvegicus
Source: Gene Ontology annotations
Aspect: biological process
Evidence codes: ISO sequence orthology

The process that gives rise to rhombomere 3. This process pertains to the initial formation of a structure from unspecified parts. Rhombomeres are transverse segments of the developing rhombencephalon. Rhombomeres are lineage restricted, express different genes from one another, and adopt different developmental fates. Rhombomeres are numbered in anterior to posterior order.

Genes annotated directly (1):
- Egr2 (early growth response 2): acts upstream of or within, ISO

Identifier: GO:0021660
Parent terms: is a rhombomere formation; part of rhombomere 3 morphogenesis
